Organism: Rattus norvegicus
Source: Gene Ontology annotations
Aspect: cellular component
Evidence codes: IBA biological aspect of ancestor; IDA direct assay; IEA electronic annotation; ISO sequence orthology; ISS sequence or structural similarity; TAS traceable author statement

Genes annotated directly (11):
- Syt4 (synaptotagmin 4): located in, IDA PMID:16618809
- Chgb (chromogranin B): is active in, ISO
- Cpe (carboxypeptidase E): located in, TAS; ISO
- Slc30a8 (solute carrier family 30 member 8): is active in, IEA; ISO | located in, ISS; IEA; ISO
- Dbh (dopamine beta-hydroxylase): is active in, IBA | located in, ISS; ISO
- Slc18a2 (solute carrier family 18 member A2): located in, IDA PMID:16301178
- Ica1 (islet cell autoantigen 1): is active in, IBA | located in, ISS; ISO
- Tcirg1 (T-cell immune regulator 1, ATPase H+ transporting V0 subunit A3): located in, IEA
- Sycn (syncollin): located in, IEA
- Scg3 (secretogranin III): is active in, IBA | located in, ISO
- Slc30a5 (solute carrier family 30 member 5): located in, IEA; ISO

Genes annotated directly: located in, ISS; ISO (5):
- Rab26 (RAB26, member RAS oncogene family)
- Ptprn2 (protein tyrosine phosphatase, receptor type N2)
- Tmed10 (transmembrane p24 trafficking protein 10)
- Slc18b1 (solute carrier family 18 member B1)
- Tmem184a (transmembrane protein 184A)

Genes annotated directly: located in, ISO (5):
Ca4, Cd177, Slc18a1, Vamp7, Vamp8

Genes annotated directly: is active in, IBA (5):
Ica1l, Itpr1, Itpr2, Itpr3, Moxd2

Shown not to apply (1):
Vamp2

Further genes annotated to more specific terms (82):
- Syt5 (synaptotagmin 5)
- Rab27b (RAB27B, member RAS oncogene family)
- Clca1 (chloride channel accessory 1)
- Stxbp2 (syntaxin binding protein 2)
- Vamp2 (vesicle-associated membrane protein 2)
- Gp2 (glycoprotein 2)
- Kif1a (kinesin family member 1A)
- Cd46l1 (CD46 molecule like 1)
- Izumo1 (izumo sperm-oocyte fusion 1)
- Rab6a (RAB6A, member RAS oncogene family)
- Flot2 (flotillin 2)
- Scamp1
- Zg16 (zymogen granule protein 16)
- Glipr1l1 (GLIPR1 like 1)
- Slc30a2 (solute carrier family 30 member 2)
- Cyb561 (cytochrome b-561)
- Cuzd1 (CUB and zona pellucida-like domains 1)
- Tmco2 (transmembrane and coiled-coil domains 2)
- Stxbp5 (syntaxin binding protein 5)
- Vps13c (vacuolar protein sorting 13 homolog C)
- Adam8 (ADAM metallopeptidase domain 8)
- Spata31 (spermatogenesis associated 31)
- Slc17a9 (solute carrier family 17 member 9)
- Tmem225 (transmembrane protein 225)
- Syt1 (synaptotagmin 1)
- Snca (synuclein alpha)
- Abca3 (ATP binding cassette subfamily A member 3)
- Hyal3 (hyaluronidase 3)
- Stx3 (syntaxin 3)
- Bsg (basigin)
- Cadps (calcium dependent secretion activator)
- Sri (sorcin)
- Sparc (secreted protein acidic and cysteine rich)
- Cav2 (caveolin 2)
- Slc11a1 (solute carrier family 11 member 1)
- Ift88 (intraflagellar transport 88)
- Slc9a4 (solute carrier family 9 member A4)
- Serpina5 (serpin family A member 5)
- Pnliprp2 (pancreatic lipase related protein 2)
- Vamp1 (vesicle-associated membrane protein 1)
- Atp8b3 (ATPase phospholipid transporting 8B3)
- Izumo3 (IZUMO family member 3)
- Abca12 (ATP binding cassette subfamily A member 12)
- Lamp2 (lysosome associated membrane protein 2)
- Ptprn (protein tyrosine phosphatase, receptor type, N)
- Cylc1 (cylicin 1)
- Dmbt1 (deleted in malignant brain tumors 1)
- Rab5al1 (Rab5a, member RAS oncogene family-like 1)
- Tex101 (testis expressed 101)
- C4bpa (complement component 4 binding protein, alpha)
- Tekt3 (tektin 3)
- Tmem63b (transmembrane protein 63B)
- Selp (selectin P)
- Lamp3 (lysosome associated membrane protein 3)
- Kcnq1 (potassium voltage-gated channel subfamily Q member 1)
- Pkdrej (polycystin family receptor for egg jelly)
- Trip11 (thyroid hormone receptor interactor 11)
- Usp8 (ubiquitin specific peptidase 8)
- Cd46 (CD46 molecule)
- Fam170b (family with sequence similarity 170, member B)
- Slc2a3 (solute carrier family 2 member 3)
- Pcsk4 (proprotein convertase subtilisin/kexin type 4)
- Pla1a (phospholipase A1 member A)
- Tmem190 (transmembrane protein 190)
- Dnajc5 (DnaJ heat shock protein family (Hsp40) member C5)
- Tmem95 (transmembrane protein 95)
- Mfge8 (milk fat globule EGF and factor V/VIII domain containing)
- Abcc4 (ATP binding cassette subfamily C member 4)
- Cav1 (caveolin 1)
- Spaca1 (sperm acrosome associated 1)
- Spaca3 (sperm acrosome associated 3)
- Vps13b (vacuolar protein sorting 13 homolog B)
- Eqtn (equatorin)
- Anxa7 (annexin A7)
- Ccdc136 (coiled-coil domain containing 136)
- Spaca4 (sperm acrosome associated 4)
- Acrbp (acrosin binding protein)
- Syt2 (synaptotagmin 2)
- Sun1 (Sad1 and UNC84 domain containing 1)
- Rab5a (RAB5A, member RAS oncogene family)
- Anxa4 (annexin A4)
- Tmed2 (transmembrane p24 trafficking protein 2)

GO term: secretory granule membrane
The lipid bilayer surrounding a secretory granule.
Identifier: GO:0030667
Parent terms: is a cytoplasmic vesicle membrane; is a bounding membrane of organelle; part of secretory granule
Child terms with annotated genes: acrosomal membrane (39); platelet dense granule membrane (3); platelet alpha granule membrane (3); dense core granule membrane (9); azurophil granule membrane (2); specific granule membrane (1); chromaffin granule membrane (8); zymogen granule membrane (21); tertiary granule membrane (3); lamellar body membrane (4)
